Bardet-Biedl syndrome 1
Rattus norvegicus, Alliance of Genome Resources disease annotations

A Bardet-Biedl syndrome that has material basis in homozygous mutation in the BBS1 gene on chromosome 11q13.

Identifier: DOID:0110123
Synonyms: Bardet-Biedl syndrome type 1; BBS1; BBS1-RELATED CILIOPATHY; BBS1-RELATED CONDITION
Parent terms: is a Bardet-Biedl syndrome
Evidence codes: IEA electronic annotation

Associated genes (3):
- Arl6 (ARF like GTPase 6): implicated via orthology, IEA based on ARL6 (Hsa)
- Ccdc28b (coiled coil domain containing 28B): implicated via orthology, IEA based on CCDC28B (Hsa)
- Bbs1 (Bardet-Biedl syndrome 1): implicated via orthology, IEA based on BBS1 (Hsa), Bbs1 (Mmu)
